Gene list: decreased kidney weight
Species: Mus musculus (genes given as human orthologs)
Database: Harmonizome dataset MPO Gene-Phenotype Associations
Description: reduced weight of the organs responsible for urine secretion (Mammalian Phenotype Ontology, MP_0003918)
Link: http://www.informatics.jax.org/searches/Phat.cgi?id=MP:0003918
Set type: phenotype
Association: gene-phenotype associations from phenotyping studies of knockout mice
Measurement: association by various assays depending on phenotype

Genes (45):
ACE, AGTR2, APRT, ATP7A, BCL2, BMAL1, CHST14, CXCL14, CXCR2, DEDD, DNASE1L2, EFEMP1, EIF3M, FGF10, G0S2, GDNF, GHR, GLIS2, HSD17B2, IGF2, IGFBP2, KCNQ1OT1, KISS1, KISS1R, LGR4,
LIN7C, LRRK2, MDM2, MSTN, NOS3, POR, POU3F3, PREP, PSAP, PTGS2, REN, RET, SIK3, SLC14A2, SLC3A1, SLC4A4, SMAD3, TKT, TP53, TSC22D1
